SLC9A8
Homo sapiens, miEAA, NPInter mature

microRNAs (14):
hsa-miR-181b-5p, hsa-miR-181d-5p, hsa-miR-30e-3p, hsa-miR-4262, hsa-miR-30c-1-3p, hsa-miR-181c-3p, hsa-miR-199a-3p, hsa-miR-199b-3p, hsa-miR-589-3p, hsa-miR-181a-3p, hsa-miR-30d-3p, hsa-miR-30a-3p, hsa-miR-543, hsa-miR-30b-3p
